# ANKRD50

Organism: Homo sapiens
Source: miEAA, miRTarBase mature

microRNAs (62):
hsa-miR-106a-5p hsa-miR-1178-3p hsa-miR-301a-3p hsa-miR-301b-3p hsa-miR-153-5p hsa-miR-519d-3p hsa-miR-6734-3p hsa-miR-548az-5p hsa-miR-3679-5p hsa-miR-5696 hsa-miR-519a-3p hsa-miR-4659a-3p hsa-miR-4295 hsa-miR-551a hsa-miR-6868-3p hsa-miR-548x-5p hsa-miR-519c-3p hsa-miR-450b-5p hsa-miR-1468-3p hsa-miR-17-5p hsa-miR-548aj-5p hsa-miR-205-3p hsa-miR-548f-5p hsa-miR-4778-3p hsa-miR-130a-3p
hsa-miR-454-3p hsa-miR-527 hsa-miR-579-3p hsa-miR-93-5p hsa-miR-106b-5p hsa-miR-518a-5p hsa-miR-6884-3p hsa-miR-6509-3p hsa-miR-548t-5p hsa-miR-1185-5p hsa-miR-548aw hsa-miR-4760-3p hsa-miR-548v hsa-miR-20a-5p hsa-miR-3666 hsa-miR-181a-2-3p hsa-miR-7151-5p hsa-miR-548g-5p hsa-miR-20b-5p hsa-miR-130b-3p hsa-miR-374a-3p hsa-miR-6844 hsa-miR-4698 hsa-miR-4659b-3p hsa-miR-664b-3p
hsa-miR-33a-3p hsa-miR-3934-3p hsa-miR-6736-3p hsa-miR-19a-3p hsa-miR-3667-3p hsa-miR-526b-3p hsa-miR-551b-3p hsa-miR-1250-3p hsa-miR-3605-5p hsa-miR-19b-3p hsa-miR-6875-3p hsa-miR-519b-3p
